Organism: Homo sapiens
Source: GenCC gene-disease validity submissions

Genes (1):
- TRIP4 (thyroid hormone receptor interactor 4): strong (autosomal recessive, PanelApp Australia) PMID:26924529 PMID:31794073; supportive (autosomal recessive, Orphanet) PMID:27008887

Disease: congenital muscular dystrophy-respiratory failure-skin abnormalities-joint hyperlaxity syndrome
Identifier: MONDO:0014896
